Gene list: THP-1
Species: Homo sapiens
Database: Harmonizome dataset COSMIC Cell Line Gene CNV Profiles
Set type: cell line
Association: gene-cell line associations by copy number variation of gene across cell lines
Measurement: copy number variation by microarray

High copy number (66):
- PPIH (peptidylprolyl isomerase H)
- CCDC30 (coiled-coil domain containing 30)
- FOXJ3 (forkhead box J3)
- MPL (MPL proto-oncogene, thrombopoietin receptor)
- ZMYND12 (zinc finger MYND-type containing 12)
- TIE1 (tyrosine kinase with immunoglobulin like and EGF like domains 1)
- PPCS (phosphopantothenoylcysteine synthetase)
- SZT2 (SZT2 subunit of KICSTOR complex)
- GUCA2A (guanylate cyclase activator 2A)
- GUCA2B (guanylate cyclase activator 2B)
- CDC20 (cell division cycle 20)
- MED8 (mediator complex subunit 8)
- EBNA1BP2 (EBNA1 binding protein 2)
- KDM4A-AS1 (KDM4A antisense RNA 1)
- ELOVL1 (ELOVL fatty acid elongase 1)
- RIMKLA (ribosomal modification protein rimK like family member A)
- SLC2A1-DT (SLC2A1 divergent transcript)
- YBX1 (Y-box binding protein 1)
- ST3GAL3 (ST3 beta-galactoside alpha-2,3-sialyltransferase 3)
- KDM4A (lysine demethylase 4A)
- PTPRF (protein tyrosine phosphatase receptor type F)
- HYI (hydroxypyruvate isomerase (putative))
- CFAP144 (cilia and flagella associated protein 144)
- ZNF691 (zinc finger protein 691)
- SLC2A1 (solute carrier family 2 member 1)
- P3H1 (prolyl 3-hydroxylase 1)
- C1orf50 (chromosome 1 open reading frame 50)
- ERMAP (erythroblast membrane associated protein (Scianna blood group))
- SVBP (small vasohibin binding protein)
- CLDN19 (claudin 19)
- LOC100129924
- EDN2 (endothelin 2)
- HIVEP3 (HIVEP zinc finger 3)
- MIR30C1 (microRNA 30c-1)
- MIR30E (microRNA 30e)
- KCNQ4 (potassium voltage-gated channel subfamily Q member 4)
- SLFNL1-AS1 (SLFNL1 antisense RNA 1)
- CTPS1 (CTP synthase 1)
- CITED4 (Cbp/p300 interacting transactivator with ED-rich tail 4)
- SCMH1 (Scm polycomb group protein homolog 1)
- NFYC (nuclear transcription factor Y subunit gamma)
- RIMS3 (regulating synaptic membrane exocytosis 3)
- SLFNL1 (schlafen like 1)
- PABPC4 (poly(A) binding protein cytoplasmic 4)
- ZNF684 (zinc finger protein 684)
- SNORA55 (small nucleolar RNA, H/ACA box 55)
- PPIEL (peptidylprolyl isomerase E like (pseudogene))
- ZFP69 (ZFP69 zinc finger protein)
- EXO5 (exonuclease 5)
- ZFP69B (ZFP69 zinc finger protein B)
- COL9A2 (collagen type IX alpha 2 chain)
- HEYL (hes related family bHLH transcription factor with YRPW motif like)
- SMAP2 (small ArfGAP2)
- PPT1 (palmitoyl-protein thioesterase 1)
- BMP8A (bone morphogenetic protein 8a)
- NT5C1A (5'-nucleotidase, cytosolic IA)
- ZMPSTE24 (zinc metallopeptidase STE24)
- TMCO2 (transmembrane and coiled-coil domains 2)
- CAP1 (cyclase associated actin cytoskeleton regulatory protein 1)
- RLF (RLF zinc finger)
- HPCAL4 (hippocalcin like 4)
- MFSD2A (MFSD2 lysolipid transporter A, lysophospholipid)
- OXCT2 (3-oxoacid CoA-transferase 2)
- BMP8B (bone morphogenetic protein 8b)
- PPIE (peptidylprolyl isomerase E)
- TRIT1 (tRNA isopentenyltransferase 1)

Low copy number (24):
- PPP1R2C (PPP1R2 family member C)
- TKTL1 (transketolase like 1)
- EMD (emerin)
- FLNA (filamin A)
- FAM90A2P (family with sequence similarity 90 member A2, pseudogene)
- FAM66D (family with sequence similarity 66 member D)
- NDP (norrin cystine knot growth factor NDP)
- FUNDC1 (FUN14 domain containing 1)
- EFHC2 (EF-hand domain containing 2)
- MAOA (monoamine oxidase A)
- USP17L2 (ubiquitin specific peptidase 17 like family member 2)
- MAOB (monoamine oxidase B)
- CASK (calcium/calmodulin dependent serine protein kinase)
- USP17L7 (ubiquitin specific peptidase 17 like family member 7)
- DUSP21 (dual specificity phosphatase 21)
- KDM6A (lysine demethylase 6A)
- IFNA5 (interferon alpha 5)
- KLHL9 (kelch like family member 9)
- IFNA6 (interferon alpha 6)
- IFNA13 (interferon alpha 13)
- IFNA2 (interferon alpha 2)
- IFNA8 (interferon alpha 8)
- IFNA1 (interferon alpha 1)
- IFNE (interferon epsilon)
